Organism: Homo sapiens
Source: ChEA3 tissue library, innate immunity
Content: genes co-expressed with the factor in samples of this tissue

Co-expressed genes (300):
TNFRSF9, BICDL1, GPR171, PPP1R2, TOPORS, NRBF2P5, GABRR3, AC079305.5, TRAT1, APOOP5, CLDND1, AC018463.4, SACK1D, CRIPTOP6, TRAV26-2, PITPNB, C16orf78, GOLGA2P6, NDUFA3P2, RP11-777B9.4, PRKCQ, AC005077.8, SPEF2, SNRPCP19, EBLN2,
OFD1P5Y, PRAMEF20, TRAV34, RP11-63N3.2, RP11-856M7.8, TRBJ1-1, GS1-259H13.7, SLC25A39P2, GPR149, NUTF2P5, AC007790.4, TRAJ39, CTD-2561J22.1, RP11-417N10.5, YY1P1, RP11-618P13.1, RP11-571F15.2, RPL26P35, NPM1P19, TRAJ37, NR2E3, WDR82P1, CYP2F1, ETV3, RP11-1G11.2,
TFG, RPSAP10, TIGIT, TRBJ1-3, RAET1G, PLPP5, ZBED2, SEPTIN14P8, RP11-305B6.1, CRTAM, HERC2P7, TRBV7-3, ATP5F1CP1, AC006042.8, EPHA6, FAM86KP, PSMC1P11, ANO3, SAMSN1, MED12L, TRAJ31, VCAM1, APOBEC3G, TIMM23B, MIS12,
TRAF6, PRXL2C, TAS2R64P, RP11-252P18.1, TRBJ1-6, SEC24B, GAPDHP24, RBM7, TRAV21, ECD, CWC25, URGCP-MRPS24, AC092798.2, TRBJ1-4, TRGV10, MAP2K4P1, RP4-742C19.12, RP11-545M17.3, BPIFB9P, TRBJ1-2, SEPTIN14P19, CYCS, CTD-2218G20.1, GPR19, DDX47,
FOXP3, POGLUT1, FHIP2A, KLRC1, PRDM1, RP11-493L12.6, REL, AFTPH, AC024937.6, HNRNPKP3, KPNA1, BX255923.2, PSMD11, HPRT1, MED13, CD96, WBP11, AC017083.2, PPP1R15B, PAN3, TRBC1, FAM177B, RPL7AP34, RBMXL1, NR4A3,
RBM48, RRN3P2, WHAMM, TANK, EXOSC10, ING3, PMAIP1, CEP76, SINHCAF, RP4-778K6.1, WBP4, RPS26P8, GRHL3, TMEM123, MPZL3, CD83, TRGJ1, TRGJ2, DCUN1D1, ARAP2, ZBTB21, AC092835.2, SMNDC1, TBC1D4, LRRC40,
DCP1A, CFLAR, MAPK1IP1L, AC007000.10, NAA25, NUCLEOLINP1, TTC39C, RP11-1079J22.1, WDR20, RFESD, RAP2C, BIRC3, ZNF407, NDE1, SLC41A2, NUFIP1, FAS, SLC7A5P1, ZCCHC10, ZBTB38, TRAF1, MTPAP, CYP21A2, SLCO5A1, ZMYM5,
RAB2B, THAP1, GNG8, CASZ1, EEF1A1P26, INO80D, TYW1B, DUTP6, APOH, SDHAP2, STK4, MAP3K13, KLF5, MIER1, RPL4P1, PRPF40A, MST1L, TLK1, IL1R1, BIRC2, ADRB3, RP11-69H7.2, AC008694.2, NFKB1, GABPB1,
DENND4A, TBC1D26, DESI2, GPR160, KIN, PRKCH, PRRG4, CNTLN, ZNF765, ID2, BAZ1A, GMEB1, SUMO4, POLR3A, C4orf46, LAMP3, SPDYE4, AC013264.1, RAB8B, DUSP4, CWC22, USP16, RP1-168P16.3, HIVEP1, RAB5A,
ANKRD33B, SNRPEP4, SH3KBP1, KATNBL1, RPL23AP24, RYBP, RAB21, CSF2RA, GOSR1, LHX4, AP1S3, RPS7P11, ADNP2, GABRR1, CTD-2501B8.5, BAZ2A, PRF1, ARRDC5, MEP1B, UBE2B, GLS, C3orf49, NUDT19, THAP5, NFAT5,
TBCCD1, ZFX, PLAGL1, CRLF2, MED17, ZNF567, FNBP4, TTC32, ATXN7, NOL9, BMS1P8, PER2, RP11-114H23.3, TYW5, SRFBP1, TMEM70, ICOS, CCDC59, IL2RG, NOCT, TTF2, SOCS2, NKG7, TOMM34, NUB1,
BLOC1S3, SOX15, CDC14A, TOR1AIP2, RFTN1, AC010886.2, ANKLE2, ZHX2, AC019050.1, PIM3, TXLNA, CYLD, STX17, CYP2F2P, DAPP1, HBP1, CXorf65, RP3-467N11.2, HNRNPKP1, GPR183, RP11-327P2.7, TMEM39A, FABP5P1, CLPS, CCR7

Transcription factor: AEBP2 (AE binding protein 2)
